Organism: Homo sapiens
Source: GTRD 20.06 (part 4 of 4)
Method: at least one ChIP-seq meta-cluster of the factor in the promoter, -1000 to +100 bp from the transcription start site

Bound genes, continued:
RNU4-40P, RNU4ATAC, RNU5A-1, RNU5A-8P, RNU5B-1, RNU5D-1, RNU5E-1, RNU5E-4P, RNU5E-6P, RNU5F-1, RNU6-1106P, RNU6-1160P, RNU6-1276P, RNU6-2, RNU6-20P, RNU6-316P, RNU6-384P, RNU6-406P, RNU6-450P, RNU6-599P, RNU6-693P, RNU6-7, RNU6-745P, RNU6-813P, RNU6-880P,
RNU6-883P, RNU6-886P, RNU6-927P, RNU6-92P, RNU6-993P, RNU6ATAC, RNU7-171P, RNU7-27P, RNU7-54P, RNVU1-14, RNVU1-15, RNVU1-21, RNVU1-27, RNVU1-28, RNVU1-2A, RNVU1-3, RNVU1-34, RNVU1-6, RNY1, RO60, ROBO1, ROBO3, ROBO4, ROCK2, ROGDI,
ROM1, ROPN1L, ROR2, RORA, RORA-AS1, RORC, RP1, RPA3, RPAP1, RPAP3, RPF1, RPF2, RPF2P1, RPGR, RPGRIP1L, RPH3A, RPH3AL, RPIA, RPL10A, RPL11, RPL12, RPL12P3, RPL13, RPL13A, RPL13P5,
RPL15, RPL17, RPL17-C18orf32, RPL18, RPL19, RPL21, RPL21P43, RPL22L1, RPL23, RPL23AP5, RPL23AP7, RPL23AP82, RPL24, RPL26, RPL26L1, RPL26L1-AS1, RPL27, RPL27A, RPL28, RPL29, RPL3, RPL30, RPL31, RPL32, RPL32P3,
RPL34, RPL34-DT, RPL35, RPL35A, RPL35AP17, RPL36, RPL36A, RPL36A-HNRNPH2, RPL36AL, RPL37, RPL37A, RPL37A-DT, RPL38, RPL39L, RPL41, RPL5, RPL6, RPL7, RPL7A, RPL7L1, RPL7L1P8, RPL8, RPL9, RPLP0, RPLP1,
RPLP2, RPN1, RPN2, RPP14, RPP21, RPP25L, RPP30, RPP40, RPPH1, RPRD1A, RPRD1B, RPS10, RPS10-NUDT3, RPS11, RPS12, RPS13, RPS14, RPS15, RPS15A, RPS16, RPS17, RPS18, RPS19, RPS19BP1, RPS2,
RPS20, RPS21, RPS21-DT, RPS23, RPS25, RPS26, RPS27, RPS27A, RPS27AP4, RPS27L, RPS28, RPS29, RPS2P32, RPS3, RPS3A, RPS4X, RPS4XP12, RPS4XP16, RPS4Y1, RPS5P5, RPS6, RPS6KA3, RPS6KB2, RPS6KC1, RPS7,
RPS8, RPS9, RPSA, RPSAP31, RPTOR, RPUSD3, RRAGA, RRAGC-DT, RRAS, RREB1, RRM1, RRM2B, RRN3, RRP12, RRP15, RRP1B, RRP36, RRP7A, RRP8, RRP9, RRS1, RRS1-DT, RSAD1, RSBN1, RSBN1L,
RSF1, RSL1D1, RSL24D1, RSPH14, RSPH3, RSPO2, RSPRY1, RSRC1, RSRC2, RSRP1, RTCA, RTEL1, RTEL1-TNFRSF6B, RTF2, RTKN, RTKN2, RTL10, RTN4, RTN4IP1, RTRAF, RTTN, RUBCN, RUFY1, RUFY3, RUNDC1,
RUNX2, RUSC1, RUSC1-AS1, RUSC2, RUSF1, RUSF1-DT, RUVBL1, RUVBL2, RWDD1, RWDD2A, RWDD2B, RXFP4, RXYLT1, RYK, RYR3, S100A10, S100A11, S100A16, S100A2, S100A6, S100A8, S100A9, S100P, S100PBP, SAA4,
SAAL1, SACK1B, SACK1G, SACK1H, SACM1L, SAE1, SAFB, SAFB2, SAMD10, SAMD15, SAMD4A, SAMD4B, SAMM50, SAP130, SAP18, SAP25, SAP30, SAP30-DT, SAP30BP, SAP30L, SAP30L-AS1, SAPCD2, SAR1A, SAR1B, SARAF,
SARDH, SARNP, SARS1, SART1, SART3, SASH1, SASS6, SAT1, SAT1-DT, SAXO1, SAXO4, SAXO6, SBDS, SBDSP1, SBNO1, SBNO1-AS1, SBNO2, SC5D, SCAANT1, SCAF1, SCAF11, SCAF4, SCAMP1-AS1, SCAMP2, SCAMP3,
SCAMP4, SCAMP5, SCAND1, SCAND3, SCAND3-AS1, SCAP, SCARB1, SCARF2, SCARNA13, SCARNA16, SCARNA17, SCARNA2, SCAT1, SCAT8, SCFD1, SCFD2, SCIN, SCIRT, SCLT1, SCLY, SCMH1, SCMH1-DT, SCML1, SCN4B, SCNN1A,
SCNN1D, SCO1, SCOC, SCP2, SCRIB, SCRN2, SCRN3, SCTR-AS1, SCUBE1, SCYL2, SCYL3, SDAD1, SDAD1P1, SDC1, SDC2, SDCBP, SDCCAG8, SDE2, SDF2, SDHAF1, SDHAF2, SDHAF3, SDHAP2, SDHAP3, SDHAP4,
SDHB, SDHC, SDHD, SDK1, SDR39U1, SEC11A, SEC13, SEC14L1, SEC14L5, SEC16A, SEC22B, SEC22C, SEC23A, SEC23A-AS1, SEC23B, SEC23IP, SEC24A, SEC31A, SEC61A2, SEC61G, SEC61G-DT, SEC62, SECISBP2, SECISBP2L, SEH1L,
SEL1L, SELENBP1, SELENOH, SELENOK, SELENON, SELENOOLP, SELENOS, SELENOW, SELL, SEM1, SEMA3A, SEMA3B, SEMA3C, SEMA4A, SEMA4B, SEMA4C, SEMA6A, SENP1, SENP5, SENP7, SENP8, SEPHS1, SEPSECS, SEPTIN1, SEPTIN10,
SEPTIN2, SEPTIN7, SEPTIN7-DT, SEPTIN7P13, SEPTIN7P2, SEPTIN7P9, SEPTIN8, SEPTIN9, SERBP1, SERF2, SERGEF, SERINC1, SERINC3, SERINC4, SERINC5, SERP1, SERPINA1, SERPINA11, SERPINA12, SERPINA6, SERPINA7, SERPINB1, SERPINB2, SERPINB7, SERPINB8,
SERPINE1, SERPINF1, SERPINH1, SERPINI1, SERTAD1, SERTAD2, SESN1, SESN2, SET, SETBP1, SETBP1-DT, SETD1A, SETD4, SETD5, SETD6, SETD9, SETDB1, SETDB2, SETX, SF3A2, SF3A3, SF3B1, SF3B2, SF3B3, SF3B4,
SF3B6, SFI1, SFMBT2, SFPQ, SFSWAP, SFT2D1, SFT2D2, SFXN1, SFXN5, SGCE, SGF29, SGK1, SGK3, SGMS1, SGMS2, SGO1, SGO2, SGPP1, SGSM2, SGTA, SH2B1, SH2B2, SH2D2A, SH2D4A, SH2D5,
SH2D6, SH3BGR, SH3BGRL3, SH3BP1, SH3BP4, SH3BP5L, SH3D19, SH3GL1, SH3PXD2A, SH3PXD2A-AS1, SH3TC1, SH3TC2-DT, SH3YL1, SHANK2, SHARPIN, SHC1, SHF, SHFL, SHH, SHISA5, SHKBP1, SHLD1, SHLD2, SHLD3, SHMT2,
SHOC2, SHPK, SHQ1, SHROOM3, SIAE, SIAH2, SIDT2, SIGLEC15, SIK2, SIKE1, SIL1, SIN3A, SINHCAF, SIPA1, SIPA1L1, SIRT1, SIRT4, SIRT5, SIRT6, SIRT7, SIVA1, SIX1, SIX5, SKA1, SKA2,
SKA3, SKIC2, SKIC8, SKIL, SKP1, SKP2, SLAIN2, SLBP, SLC10A3, SLC11A1, SLC11A2, SLC12A2, SLC12A2-DT, SLC12A4, SLC12A6, SLC12A8, SLC12A9, SLC13A3, SLC13A5, SLC15A3, SLC15A4, SLC16A13, SLC16A5, SLC16A6, SLC19A3,
SLC1A5, SLC20A2, SLC22A11, SLC22A23, SLC22A31, SLC22A5, SLC24A1, SLC25A11, SLC25A14, SLC25A15, SLC25A16, SLC25A19, SLC25A20, SLC25A21, SLC25A24, SLC25A25, SLC25A26, SLC25A29, SLC25A3, SLC25A30, SLC25A33, SLC25A35, SLC25A36, SLC25A38, SLC25A39,
SLC25A4, SLC25A42, SLC25A45, SLC25A47, SLC25A51, SLC26A11, SLC26A2, SLC27A5, SLC28A2-AS1, SLC29A1, SLC29A2, SLC2A4RG, SLC2A6, SLC2A8, SLC2A9, SLC2A9-AS1, SLC30A1, SLC30A5, SLC30A6, SLC30A6-DT, SLC30A7, SLC30A9, SLC31A1, SLC31A2, SLC33A1,
SLC33A2, SLC34A3, SLC35A3, SLC35A5, SLC35B1, SLC35B2, SLC35B3, SLC35B4, SLC35C1, SLC35D1, SLC35D2, SLC35E3, SLC35F5, SLC35F6, SLC35H1, SLC36A1, SLC37A3, SLC37A4, SLC38A1, SLC38A10, SLC38A12, SLC38A2, SLC38A4-AS1, SLC38A6, SLC38A7,
SLC38A9, SLC39A1, SLC39A10, SLC39A11, SLC39A13, SLC39A14, SLC39A3, SLC39A4, SLC39A6, SLC39A7, SLC3A2, SLC41A2, SLC41A3, SLC41A3-AS1, SLC43A1, SLC43A2, SLC44A1, SLC44A2, SLC45A4, SLC48A1, SLC49A4, SLC4A1AP, SLC4A2, SLC4A7, SLC50A1,
SLC51A, SLC51B, SLC52A2, SLC52A3, SLC5A11, SLC5A2, SLC60A2, SLC60A2-DT, SLC61A1, SLC66A3, SLC67A1, SLC67A2, SLC6A12, SLC6A12-AS1, SLC6A13, SLC6A4, SLC6A6, SLC75A1, SLC7A6, SLC7A6OS, SLC7A7, SLC7A8, SLC9A1, SLC9A5, SLC9A7,
SLC9A8, SLC9B1, SLCO2A1, SLCO2B1, SLCO5A1, SLCO5A1-AS1, SLEAR, SLF1, SLFN12, SLFN13, SLIRP, SLIRP-OT1, SLK, SLTM, SLU7, SLX4, SLX4IP, SLX9, SMAD3, SMAD3-AS1, SMAD5, SMAD6, SMAD7, SMAP1, SMAP2,
SMARCA4, SMARCAD1, SMARCAD1-DT, SMARCC1, SMARCC2, SMARCD1, SMARCD2, SMARCE1, SMC1A, SMC2, SMC3, SMC4, SMC5, SMC6, SMCO4, SMCR8, SMG1, SMG1P3, SMG5, SMG6, SMG7, SMG7-AS1, SMG8, SMIM1, SMIM10L1,
SMIM12, SMIM13, SMIM14, SMIM14-DT, SMIM15, SMIM19, SMIM2-AS1, SMIM20, SMIM26, SMIM29, SMIM7, SMNDC1, SMPD3, SMS, SMTN, SMU1, SMUG1, SMURF2, SMYD2, SNAI1, SNAP23, SNAP25-AS1, SNAP29, SNAP47, SNAPC2,
SNAPC3, SNAPC5, SNF8, SNHG1, SNHG10, SNHG11, SNHG15, SNHG16, SNHG17, SNHG19, SNHG20, SNHG21, SNHG25, SNHG26, SNHG31, SNHG33, SNHG5, SNHG7, SNHG8, SNIP1, SNORA13, SNORA14B, SNORA21, SNORA24, SNORA26,
SNORA48, SNORA50C, SNORA57, SNORA78, SNORD101, SNORD104, SNORD12C, SNORD13, SNORD15A, SNORD1C, SNORD25, SNORD26, SNORD27, SNORD3J, SNORD43, SNORD45C, SNORD46, SNORD50B, SNORD54, SNORD55, SNORD58B, SNORD59A, SNORD60, SNORD84, SNORD95,
SNORD96A, SNRNP200, SNRNP25, SNRNP27, SNRNP35, SNRNP48, SNRNP70, SNRPA, SNRPA1, SNRPA1-DT, SNRPB, SNRPB2, SNRPC, SNRPD1, SNRPD2, SNRPD3, SNRPE, SNRPG, SNTB2, SNU13, SNUPN, SNX1, SNX10, SNX12, SNX13,
SNX14, SNX15, SNX16, SNX17, SNX2, SNX24, SNX25, SNX29, SNX3, SNX30, SNX30-DT, SNX33, SNX4, SNX5, SNX6, SNX7, SNX8, SOAT2, SOCS2, SOCS3, SOCS4, SOCS5, SOCS6, SOCS7, SOD2,
SON, SORBS1, SORBS3, SORD2P, SORT1, SOS1, SOS2, SOWAHC, SOX6, SOX9, SOX9-AS1, SP100, SP110, SP2, SP3, SP4, SP5, SP6, SP7, SPA17, SPAAR, SPACA5, SPAG1, SPAG17, SPAG4,
SPAG5, SPAG7, SPAG8, SPAST, SPATA1, SPATA17, SPATA2, SPATA24, SPATA2L, SPATA33, SPATA4, SPATA6, SPATA7, SPATS2, SPCS1, SPCS2, SPDEF, SPECC1, SPECC1L, SPEF2, SPG11, SPG21, SPHK1, SPHK2, SPICE1,
SPIDR, SPIN1, SPIN2B, SPIN3, SPIN4, SPINT2, SPNS1, SPNS2, SPOCK2, SPON2, SPOP, SPOPL, SPOUT1, SPPL2A, SPPL3, SPR, SPRED1, SPRED2, SPRING1, SPRTN, SPRY1, SPRY2, SPRY4, SPRYD3, SPRYD4,
SPRYD7, SPSB1, SPSB3, SPTAN1, SPTBN1, SPTBN4, SPTLC1, SPTLC2, SPTSSA, SPTSSB, SPTY2D1, SQLE-DT, SQOR, SQSTM1, SRA1, SRARP, SRBD1, SRCAP, SRCAP-AS1, SRD5A1, SREBF1, SREK1, SREK1IP1, SRFBP1, SRGAP3,
SRI, SRP14, SRP14-DT, SRP19, SRP54, SRP68, SRP72P2, SRPK1, SRPRB, SRRM1, SRRM2, SRRM5, SRRT, SRSF1, SRSF2, SRSF3, SRSF4, SRSF5, SRSF6, SRSF7, SRSF8, SRSF9, SS18, SS18L1, SS18L2,
SSB, SSBP1, SSBP2, SSH2, SSH3, SSR1, SSR2, SSR3, SSR4P1, SSRP1, SSTR5, SSTR5-AS1, SSU72, SSU72-AS1, SSUH2, ST13, ST20, ST20-MTHFS, ST3GAL1, ST3GAL2, ST3GAL4, ST3GAL6, ST6GALNAC4, ST6GALNAC6, ST7L,
ST8SIA6-AS1, STAG2, STAG3L3, STAG3L5P, STAM, STAM-DT, STAM2, STAMBP, STARD10, STARD13, STARD4, STARD7, STAT1, STAT2, STAT4-AS1, STAT5B, STAT6, STAU1, STC2, STEAP1, STEEP1, STIL, STIM1, STIM1-AS1, STIM2,
STIM2-AS1, STING1, STIP1, STK10, STK11IP, STK16, STK24, STK35, STK36, STK38, STK38L, STK4, STK4-DT, STK40, STKLD1, STMN3, STMP1, STN1, STOM, STOML1, STOML2, STPG1, STPG2, STPG3-AS1, STRADA,
STRADB, STRAP, STRBP, STRN, STRN3, STT3A, STUB1, STX10, STX12, STX16, STX16-NPEPL1, STX18, STX18-AS1, STX19, STX1A, STX1B, STX3, STX4, STX5, STX5-DT, STXBP1, STXBP2, STXBP3, STXBP4, STXBP5-AS1,
STXBP5L, STYX, STYXL1, SUB1, SUCO, SUDS3, SUGCT, SUGP2, SUGT1, SUGT1-DT, SULF1, SULF2, SULT1A1, SULT1A2, SULT6B1, SUMF2, SUMO1, SUN3, SUOX, SUPT16H, SUPT3H, SUPT4H1, SUPT5H, SUPT6H, SUPT7L,
SURF4, SUSD2, SUV39H1, SVIL-AS1, SWT1, SYAP1, SYBU, SYCE3, SYCP2, SYDE2, SYF2, SYMPK, SYN3, SYNCRIP, SYNE4, SYNGAP1, SYNJ1, SYNJ2, SYNRG, SYP, SYS1, SYS1-DBNDD2, SYT8, SYTL1, SYVN1,
SZRD1, SZT2, TAB1, TAB2, TACC1, TACC2, TACC3, TACO1, TADA1, TADA2A, TADA3, TAF1, TAF10, TAF11, TAF12, TAF13, TAF15, TAF1B, TAF1C, TAF1D, TAF2, TAF3, TAF5, TAF5L, TAF6,
TAF6L, TAF7, TAF9, TAFA2, TAGAP-AS1, TAGLN2, TAMM41, TANC1, TANC2, TANGO2, TANGO6, TANK, TAOK1, TAPBPL, TARS1, TARS2, TAS1R1, TAS2R19, TASOR, TASOR2, TASP1, TAT-AS1, TATDN1, TATDN3, TAX1BP1,
TAX1BP1-AS1, TAX1BP3, TBC1D10A, TBC1D10B, TBC1D10C, TBC1D13, TBC1D14, TBC1D15, TBC1D16, TBC1D17, TBC1D19, TBC1D2, TBC1D20, TBC1D22B, TBC1D24, TBC1D25, TBC1D30, TBC1D31, TBC1D4, TBC1D5, TBC1D8, TBC1D8-AS1, TBC1D9, TBC1D9-AS1, TBCB,
TBCC, TBCCD1, TBCD, TBCEL, TBKBP1, TBL1X, TBL1XR1, TBL3, TBP, TBPL1, TBX3, TBX6, TCAIM, TCAP, TCEA1, TCEA2, TCF12, TCF25, TCF3, TCF4-AS1, TCF7, TCF7L1, TCF7L2, TCIRG1, TCP11L2,
TCTA, TCTN1, TCTN3, TDG, TDP1, TDRD3, TDRD7, TEAD3, TEC, TECPR1, TECR, TEDC1, TEF, TEFM, TELO2, Telomerase-vert, TEN1, TEN1-CDK3, TENT2, TENT4A, TENT4B, TENT5A, TEP1, TEPSIN, TERC,
TERF2, TES, TET1, TEX10, TEX14, TEX2, TEX22, TEX264, TEX30, TF, TFAM, TFAP2A, TFAP4, TFB1M, TFB2M, TFEB, TFF1, TFF3, TFG, TFIP11, TFIP11-DT, TFPT, TFRC, TGDS, TGFA,
TGFB2, TGFBI, TGFBR2, TGFBR3, TGFBRAP1, TGIF1, TGIF2, TGIF2-RAB5IF, TGILR, TGM2, TGOLN2, TGS1, THADA, THAP1, THAP10, THAP11, THAP12, THAP2, THAP4, THAP5, THAP6, THAP7, THAP7-AS1, THAP8, THBS3,
THBS4, THEM4, THEM6, THG1L, THOC1, THOC2, THOC5, THOC6, THRAP3, THSD4, THTPA, THUMPD1, THUMPD3, THUMPD3-AS1, THYN1, TIA1, TIAL1, TIFA, TIGD1, TIGD2, TIGD4, TIGD5, TIGD6, TIGD7, TIMCC,
TIMM10, TIMM10B, TIMM17B, TIMM22, TIMM23, TIMM23B, TIMM29, TIMM44, TIMM8A, TIMM8B, TIMM9, TIMMDC1, TIMP1, TINAG, TINAGL1, TINF2, TIPARP, TIPE1, TIPIN, TIRAP, TJAP1, TJP1, TJP2, TK1, TK2,
TKFC, TKT, TLCD1, TLCD3B, TLE1, TLE1-DT, TLE3, TLE4, TLE5, TLE6, TLK1, TLK2, TLL2, TLN1, TLNRD1, TLR9, TM2D1, TM2D2, TM2D3, TM4SF1, TM4SF1-AS1, TM4SF19-AS1, TM4SF5, TM7SF2, TM7SF3,
TM9SF1, TM9SF2, TM9SF4, TMA16, TMA7, TMBIM1, TMBIM4, TMBIM6, TMC1, TMC4, TMC5, TMC6, TMC7, TMC8, TMCC1, TMCO1, TMCO4, TMCO6, TMED1, TMED10, TMED2, TMED3, TMED4, TMED5, TMED7,
TMED7-TICAM2, TMED8, TMED9, TMEM101, TMEM102, TMEM105, TMEM106A, TMEM115, TMEM116, TMEM120A, TMEM120B, TMEM123, TMEM123-DT, TMEM125, TMEM126A, TMEM126B, TMEM127, TMEM128, TMEM129, TMEM134, TMEM138, TMEM139, TMEM144, TMEM147, TMEM147-AS1,
TMEM14A, TMEM14B, TMEM14B-DT, TMEM14C, TMEM150A, TMEM156, TMEM161B, TMEM161B-DT, TMEM164, TMEM167A, TMEM167B, TMEM167B-DT, TMEM175, TMEM179B, TMEM18, TMEM18-DT, TMEM181, TMEM182, TMEM183A, TMEM184A, TMEM184B, TMEM184C, TMEM185B, TMEM186, TMEM187,
TMEM198, TMEM198B, TMEM200B, TMEM201, TMEM203, TMEM205, TMEM208, TMEM209, TMEM212, TMEM214, TMEM216, TMEM219, TMEM222, TMEM223, TMEM229B, TMEM230, TMEM231, TMEM234, TMEM238, TMEM242, TMEM245, TMEM248, TMEM253, TMEM254, TMEM255B,
TMEM258, TMEM259, TMEM260, TMEM263, TMEM263-DT, TMEM267, TMEM268, TMEM30A-DT, TMEM33, TMEM35B, TMEM37, TMEM38A, TMEM39A, TMEM39B, TMEM40, TMEM41A, TMEM41B, TMEM42, TMEM45A, TMEM50B, TMEM60, TMEM62, TMEM63C, TMEM67, TMEM68,
TMEM69, TMEM70, TMEM71, TMEM79, TMEM80, TMEM82, TMEM87A, TMEM87B, TMEM97, TMEM98, TMEM9B, TMF1, TMIGD3, TMLHE, TMPOP2, TMPPE, TMPRSS13, TMSB10, TMSB4X, TMT1A, TMT1B, TMTC3, TMUB1, TMUB2, TMX1,
TMX2, TMX2-CTNND1, TMX3, TMX4, TNFAIP1, TNFAIP2, TNFAIP3, TNFAIP8, TNFRSF10B, TNFRSF10D, TNFRSF12A, TNFRSF14, TNFRSF1A, TNFRSF21, TNFSF10, TNFSF13, TNFSF9, TNIK, TNIP1, TNIP2, TNK1, TNK2, TNKS2, TNKS2-DT, TNPO1,
TNPO2, TNPO3, TNRC6A, TNRC6B, TNRC6C, TNS1, TNS2, TNS2-AS1, TNS3, TNS4, TOB2, TOE1, TOGARAM1, TOGARAM2, TOM1L1, TOMM20, TOMM22, TOMM34, TOMM40, TOMM40L, TOMM5, TOMM6, TOMM7, TOP1MT, TOP3A,
TOP3B, TOP6BL, TOPBP1, TOPORS, TOR1A, TOR1AIP1, TOR1AIP2, TOR1B, TOR2A, TOR4A, TOX4, TP53, TP53I11, TP53INP2, TP53RK, TP53TG5, TPD52, TPD52L2, TPGS1, TPI1P2, TPK1, TPM1, TPM3, TPM4, TPMT,
TPP1, TPP2, TPR, TPRA1, TPRG1, TPRG1L, TPRKB, TPRN, TPT1, TPTE2-AS1, TRA2A, TRA2B, TRADD, TRAF1, TRAF3IP2, TRAF3IP2-AS1, TRAF4, TRAF6, TRAF7, TRAFD1, TRAIP, TRAK1, TRAK2, TRAM1, TRAP1,
TRAPPC1, TRAPPC12, TRAPPC13, TRAPPC14, TRAPPC2, TRAPPC2B, TRAPPC2L, TRAPPC4, TRAPPC6B, TRDMT1, TREX1, TRIAP1, TRIB1, TRIB3, TRIM11, TRIM13, TRIM16, TRIM16L, TRIM2, TRIM23, TRIM24, TRIM25, TRIM26, TRIM27, TRIM28,
TRIM29, TRIM3, TRIM31, TRIM33, TRIM35, TRIM37, TRIM38, TRIM39, TRIM4, TRIM40, TRIM41, TRIM44, TRIM46, TRIM47, TRIM65, TRIM9, TRIOBP, TRIP10, TRIP11, TRIP12, TRIP13, TRIP4, TRIR, TRMT1, TRMT10A,
TRMT10B, TRMT10C, TRMT11, TRMT112, TRMT13, TRMT1L, TRMT2A, TRMT44, TRMT5, TRMT6, TRMT61A, TRMT61B, TRMU, TRNAU1AP, TRNP1, TRNT1, TRO, TRPC4AP, TRPM2, TRPM4, TRPM7, TRPM8, TRPT1, TRPV6, TRUB1,
TRUB2, TSC2, TSC22D1, TSC22D1-AS1, TSC22D2, TSC22D4, TSEN15, TSEN34, TSEN54, TSFM, TSG101, TSGA10, TSHZ1, TSKU, TSKU-AS1, TSLIG3B, TSLIG3C, TSN, TSNARE1, TSNAX, TSNAX-DISC1, TSNAX-DT, TSPAN1, TSPAN10, TSPAN13,
TSPAN17, TSPAN31, TSPAN4, TSPAN6, TSPAN9, TSR1, TSSC4, TSSK6, TSTD1, TSTD3, TTBK1, TTC1, TTC12, TTC12-DT, TTC13, TTC14, TTC14-DT, TTC17, TTC19, TTC21B, TTC23, TTC23L, TTC23L-AS1, TTC27, TTC28-AS1,
TTC31, TTC32, TTC39A, TTC39C, TTC4, TTC5, TTC6, TTC7A, TTC7B, TTC8, TTC9C, TTF1, TTI1, TTI2, TTK, TTLL12, TTLL13, TTPAL, TUBA1A, TUBA1B, TUBA1C, TUBB4B, TUBG1, TUBG2, TUBGCP3,
TUBGCP4, TUBGCP6, TUFM, TUFT1, TULP3, TULP4, TUSC2, TUT1, TUT7, TVP23B, TWF1, TWNK, TXK, TXLNA, TXLNG, TXLNGY, TXN, TXNDC11, TXNDC12, TXNDC15, TXNDC16, TXNDC17, TXNDC5, TXNDC9, TXNIP,
TXNL1, TXNL4B, TXNRD1, TXNRD2, TYK2, TYMP, TYMS, TYRO3, TYSND1, TYW1, TYW2, TYW3, TYW5, TZMP1, U2AF1L4, U2AF2, U2SURP, U2SURP-AS1, U91324.1, UBA1, UBA2, UBA5, UBA52, UBA6, UBA6-DT,
UBAC2, UBAC2-AS1, UBALD2, UBAP2, UBAP2L, UBASH3B, UBB, UBC, UBE2B, UBE2C, UBE2D1, UBE2D3, UBE2E1, UBE2E3, UBE2F, UBE2F-SCLY, UBE2G2, UBE2I, UBE2J2, UBE2L3, UBE2L5, UBE2M, UBE2N, UBE2Q1, UBE2Q2P1,
UBE2R2, UBE2V1, UBE2V2, UBE2W, UBE2Z, UBE3A, UBE3B, UBE4A, UBFD1, UBIAD1, UBL5, UBL7, UBL7-DT, UBN1, UBOX5, UBP1, UBQLN2, UBQLN4, UBR1, UBR2, UBR4, UBR7, UBTD1, UBTF, UBXN1,
UBXN10, UBXN2B, UBXN4, UBXN6, UBXN7, UBXN8, UCHL3, UCHL5, UCKL1, UEVLD, UFC1, UFD1, UFD1-AS1, UFL1, UFM1, UFSP1, UGCG, UGGT1, UGGT2, UGT2A3, UGT2B10, UGT2B7, UHMK1, UHRF1, UHRF2,
UICLM, UIMC1, ULK3, ULK4, UMAD1, UMPS, UNC13D, UNC45A, UNC50, UNC93B1, UPF2, UPF3A, UPP1, UPP2, UQCC1, UQCC3, UQCC4, UQCC5, UQCC6, UQCRB, UQCRFS1-DT, UQCRH, UQCRQ, URAHP, URGCP,
URI1, URM1, UROS, USB1, USE1, USF1, USF2, USO1, USP1, USP10, USP11, USP15, USP16, USP19, USP2, USP2-AS1, USP20, USP22, USP24, USP3, USP30, USP32, USP33, USP34, USP34-DT,
USP36, USP37, USP38, USP38-DT, USP39, USP4, USP40, USP42, USP43, USP45, USP47, USP48, USP53, USP54, USP8, USP9X, USPL1, UTP11, UTP14A, UTP15, UTP18, UTP20, UTP23, UTP25, UTP3,
UTP4, UTP6, UTRN, UTS2B, UVRAG, UXS1, VAC14, VAMP2, VAMP4, VAMP8, VAPA, VAPB, VARS1, VARS2, VASN, VASP, VAT1, VAV2, VCF1, VCL, VCP, VCPIP1, VCPKMT, VDAC1, VDAC2,
VDAC3, VDR, VEGFA, VEPH1, VEZT, VGLL4, VHL, VILL, VIPAS39, VIRMA, VIRMA-DT, VKORC1, VMA12, VMA21, VMA22, VMAC, VNN3P, VPS11, VPS13B, VPS13B-DT, VPS13C, VPS18, VPS25, VPS26A, VPS26B,
VPS26C, VPS33A, VPS33B, VPS33B-DT, VPS35L, VPS36, VPS37B, VPS37C, VPS39, VPS41, VPS45, VPS4B, VPS50, VPS51, VPS52, VPS53, VPS72, VPS8, VPS9D1, VRK2, VRK3, VRTN, VSIG10, VSNL1, VSTM5,
VTA1, VTCN1, VTI1A, VTRNA1-1, VTRNA1-2, VTRNA1-3, VWA1, VWA5A, VWA8, VWA8-AS1, VWDE, WAC, WAPL, WAPL-DT, WARS1, WASF1, WASF2, WASHC2A, WASHC2C, WASHC2FP, WASHC3, WASHC4, WASHC5, WASL, WASL-DT,
WBP1, WBP2, WBP4, WDCP, WDFY1, WDFY2, WDFY3, WDFY3-AS2, WDHD1, WDR1, WDR11, WDR11-DT, WDR20, WDR24, WDR25, WDR26, WDR27, WDR3, WDR31, WDR33, WDR35, WDR35-DT, WDR36, WDR37, WDR43,
WDR44, WDR45, WDR45B, WDR46, WDR48, WDR5, WDR53, WDR54, WDR55, WDR59, WDR5B, WDR5B-DT, WDR6, WDR62, WDR70, WDR73, WDR74, WDR75, WDR77, WDR81, WDR82, WDR83, WDR83OS, WDR86, WDR86-AS1,
WDR89, WDR90, WDTC1, WEE1, WEE2-AS1, WFDC1, WFDC3, WHAMM, WHR1, WHRN, WIPF2, WIPI1, WIPI2, WNK4, WNT10A, WRAP53, WRAP73, WSB1, WSB2, WSCD1, WTAP, WWC1, WWOX, WWP1, WWP2,
WWTR1, XAB2, XIAP, XIRP2, XKR9, XNDC1N, XPC, XPNPEP3, XPO5, XPO6, XPO7, XPOT, XRCC2, XRCC4, XRCC5, XRN1, XRN2, XRRA1, XTBD1, XXYLT1, XXYLT1-AS1, YAE1, YAE1-DT, YAF2, YAP1,
YAP1-DT, YARS1, YARS2, YBEY, YBX1, YBX3, YES1, YIPF1, YIPF2, YIPF3, YIPF4, YIPF5, YIPF7, YJU2, YJU2B, YKT6, YLPM1, YPEL2, YPEL3, YPEL3-DT, YRDC, YTHDC1, YTHDC2, YTHDF1, YTHDF2,
YTHDF3, YWHAB, YWHAE, YWHAZ, Y_RNA, Z82244.2, Z93241.1, Z93930.3, Z98752.4, Z99572.1, Z99774.1, ZAP70, ZAR1L, ZBBX, ZBED11, ZBED3-AS1, ZBED5-AS1, ZBED6, ZBED8, ZBED8L, ZBTB1, ZBTB10, ZBTB11, ZBTB12, ZBTB18,
ZBTB20, ZBTB20-AS4, ZBTB25, ZBTB26, ZBTB35, ZBTB37, ZBTB38, ZBTB4, ZBTB40, ZBTB41, ZBTB43, ZBTB45, ZBTB48, ZBTB49, ZBTB5, ZBTB6, ZBTB9, ZC2HC1C, ZC3H10, ZC3H11A, ZC3H12A, ZC3H12C, ZC3H13, ZC3H14, ZC3H15,
ZC3H18, ZC3H3, ZC3H4, ZC3H6, ZC3H7A, ZC3H8, ZC3HAV1, ZC3HC1, ZCCHC2, ZCCHC24, ZCCHC7, ZCCHC8, ZCCHC9, ZCRB1, ZCWPW1, ZCWPW2, ZDHHC1, ZDHHC17, ZDHHC2, ZDHHC24, ZDHHC4, ZDHHC5, ZDHHC6, ZDHHC7, ZEB1,
ZEB1-AS1, ZER1, ZFAND1, ZFAND2A, ZFAND2A-DT, ZFAND2B, ZFAND4, ZFAND6, ZFAS1, ZFAT, ZFC3H1, ZFHX2, ZFHX3, ZFHX3-AS1, ZFHX4-AS1, ZFP1, ZFP14, ZFP2, ZFP3-DT, ZFP30, ZFP36, ZFP36L1, ZFP36L2, ZFP37, ZFP41,
ZFP62, ZFP64, ZFP69, ZFP91, ZFPM2, ZFR2, ZFTRAF1, ZFYVE1, ZFYVE16, ZFYVE19, ZFYVE21, ZFYVE26, ZFYVE27, ZG16B, ZGPAT, ZGRF1, ZHX1, ZHX1-C8orf76, ZHX2, ZKSCAN1, ZKSCAN2, ZKSCAN2-DT, ZKSCAN3, ZKSCAN4, ZKSCAN5,
ZKSCAN7, ZKSCAN8, ZMAT2, ZMAT3, ZMIZ2, ZMPSTE24, ZMYND12, ZMYND8, ZNF101, ZNF106, ZNF112, ZNF114, ZNF12, ZNF121, ZNF133, ZNF135, ZNF138, ZNF141, ZNF142, ZNF143, ZNF143-AS1, ZNF148, ZNF155, ZNF160, ZNF165,
ZNF174, ZNF18, ZNF180, ZNF182, ZNF184, ZNF189, ZNF19, ZNF195, ZNF2, ZNF20, ZNF200, ZNF202, ZNF205, ZNF207, ZNF212, ZNF213-AS1, ZNF217, ZNF219, ZNF221, ZNF222, ZNF223, ZNF224, ZNF225, ZNF225-AS1, ZNF226,
ZNF227, ZNF229, ZNF23, ZNF230, ZNF230-DT, ZNF232, ZNF232-AS1, ZNF234, ZNF235, ZNF239, ZNF24, ZNF248, ZNF25, ZNF25-DT, ZNF250, ZNF251, ZNF252P, ZNF256, ZNF26, ZNF260, ZNF263, ZNF266, ZNF267, ZNF268, ZNF271P,
ZNF273, ZNF274, ZNF276, ZNF277, ZNF280D, ZNF282, ZNF283, ZNF284, ZNF3, ZNF300, ZNF304, ZNF316, ZNF317, ZNF318, ZNF319, ZNF321P, ZNF324, ZNF326, ZNF329, ZNF331, ZNF333, ZNF334, ZNF335, ZNF337, ZNF337-AS1,
ZNF34, ZNF341-AS1, ZNF343, ZNF345, ZNF347, ZNF35, ZNF350, ZNF354C, ZNF366, ZNF37BP, ZNF383, ZNF384, ZNF391, ZNF394, ZNF396, ZNF397, ZNF398, ZNF407, ZNF407-AS1, ZNF408, ZNF41, ZNF410, ZNF414, ZNF416, ZNF418,
ZNF419, ZNF425, ZNF428, ZNF431, ZNF432, ZNF433, ZNF433-AS1, ZNF436, ZNF436-AS1, ZNF440, ZNF441, ZNF442, ZNF443, ZNF444, ZNF446, ZNF45, ZNF451, ZNF460, ZNF461, ZNF462, ZNF470-DT, ZNF473, ZNF48, ZNF487, ZNF490,
ZNF493, ZNF496, ZNF497, ZNF501, ZNF506, ZNF507, ZNF512, ZNF514, ZNF517, ZNF518A, ZNF529, ZNF529-AS1, ZNF530, ZNF540, ZNF543, ZNF544, ZNF546, ZNF547, ZNF548, ZNF549, ZNF551, ZNF554, ZNF555, ZNF556, ZNF557,
ZNF558, ZNF561, ZNF561-AS1, ZNF562, ZNF564, ZNF566, ZNF566-AS1, ZNF567, ZNF569, ZNF570, ZNF571, ZNF572, ZNF573, ZNF575, ZNF576, ZNF579, ZNF580, ZNF581, ZNF584, ZNF585A, ZNF585B, ZNF587, ZNF587B, ZNF593, ZNF594,
ZNF594-DT, ZNF596, ZNF598, ZNF599, ZNF600, ZNF605, ZNF606, ZNF606-AS1, ZNF608, ZNF609, ZNF614, ZNF616, ZNF619, ZNF620, ZNF621, ZNF622, ZNF623, ZNF625, ZNF627, ZNF629, ZNF641, ZNF644, ZNF646, ZNF653, ZNF654,
ZNF655, ZNF668, ZNF669, ZNF670, ZNF670-ZNF695, ZNF672, ZNF674, ZNF674-AS1, ZNF675, ZNF680, ZNF681, ZNF684, ZNF687, ZNF689, ZNF69, ZNF691, ZNF691-DT, ZNF692, ZNF692-DT, ZNF696, ZNF697, ZNF7, ZNF700, ZNF703, ZNF704,
ZNF708, ZNF718, ZNF721, ZNF724, ZNF736, ZNF737, ZNF740, ZNF747, ZNF747-DT, ZNF750, ZNF75A, ZNF76, ZNF764, ZNF767P, ZNF77, ZNF771, ZNF773, ZNF774, ZNF775, ZNF776, ZNF777, ZNF778, ZNF778-DT, ZNF780A, ZNF782,
ZNF787, ZNF790, ZNF790-AS1, ZNF791, ZNF792, ZNF799, ZNF8-DT, ZNF8-ERVK3-1, ZNF800, ZNF805, ZNF808, ZNF81, ZNF813, ZNF814, ZNF818P, ZNF821, ZNF823, ZNF827, ZNF83, ZNF830, ZNF836, ZNF839, ZNF84, ZNF84-DT, ZNF841,
ZNF843, ZNF860, ZNF875, ZNF878, ZNF892, ZNF91, ZNF92, ZNFX1, ZNHIT2, ZNHIT3, ZNRD2, ZNRF2, ZRANB2, ZRANB2-DT, ZSCAN12, ZSCAN16, ZSCAN16-AS1, ZSCAN2, ZSCAN20, ZSCAN21, ZSCAN22, ZSCAN25, ZSCAN26, ZSCAN29, ZSCAN30,
ZSCAN31, ZSCAN32, ZSCAN9, ZSWIM1, ZSWIM3, ZSWIM4, ZSWIM6, ZSWIM7, ZSWIM8, ZSWIM9, ZW10, ZXDC, ZZEF1, ZZZ3

Factor: ETV4 (ETS variant transcription factor 4)
